# water transmembrane transporter activity

Organism: Macaca mulatta
Source: Gene Ontology annotations
Aspect: molecular function
Evidence codes: IEA electronic annotation

Enables the transfer of water (H2O) from one side of a membrane to the other.

Genes annotated directly: enables, IEA (4):
- AQP2 (aquaporin 2)
- SLC14A1 (solute carrier family 14 member 1)
- SLC4A11 (solute carrier family 4 member 11)
- SLC5A1 (solute carrier family 5 member 1)

Further genes annotated to more specific terms (13):
AQP1 AQP10 AQP11 AQP12 AQP3 AQP4 AQP5 AQP6 AQP7 AQP8 AQP9 MINDY4 MIP

Identifier: GO:0005372
Parent terms: is a transmembrane transporter activity
Child terms with annotated genes: water channel activity (14)
